SIX5 (SIX homeobox 5) (part 2 of 3)
Homo sapiens, TFLink, small- and large-scale evidence

Targets, continued:
LMAN2L, CUX1, EIF1AX, PAQR3, PRH1, XPO5, PAIP1, GON4L, BROX, WDR74, ANKRD24, CDK16, ARIH1, DYRK1B, EMC2, DYRK1A, PPIL3, PSMA5, SAP30L, PARD6B, PLEKHM1, CYB5R1, PGK1, RSAD1, SPRTN,
DNAJB14, ZYX, SPN, CANX, IPO11, DPYSL3, CENPT, PNPLA4, RCC1L, ALS2, KCTD7, DCTN1, PYCR1, DNA2, HMBOX1, VPS13A, PPP4C, NXT2, PACSIN2, PTPN11, C8orf33, LHX6, ASCC1, UBR2, BNIP3L,
FOXH1, SLC25A51, PLIN3, PES1, CHD9, ARMH1, ATAT1, PHGDH, RPS4X, NOAZFP, SLC30A6, NTHL1, FGA, RPL10A, CEP57, CDK1, SNRPC, DNAI7, FCRL2, DLST, SNRNP35, BBOF1, SUDS3, STARD10, PTER,
ARMC10, RAN, KIF4A, ZNF143, MAP3K10, PHB2, ANAPC16, PLGRKT, CCDC142, PGAP6, MEN1, USP30, GOLPH3L, RRP7A, KCNG3, DDB1, COX10, PEX1, PTPMT1, PRR14L, KCTD11, MSC, CENPK, ELP5, GDI2,
MCAT, SIPA1, TRAK1, ARHGAP45, CWC22, COPS3, RNF20, TSPOAP1, DLG2, KEAP1, PMM2, SDE2, TAF7, RAB39A, RRAGC, PRADC1, CDAN1, KLHDC4, RFWD3, EEF1B2, RNF225, PAN2, POLR3E, SEPTIN8, RETREG2,
IER3IP1, C1orf50, ADARB1, UBAC2, GAPDH, IKBKG, PROSER1, ERICH3, LLGL2, MYBBP1A, CBR4, HAPSTR1, ADAM9, ARHGAP19, WASHC2C, ARHGAP11A, NOL3, DEMA1, CDC42, MED14, SKA3, PDE4DIP, ZNF350, EIF4E, MAP3K9,
NRGN, LUC7L, IL11RA, GNPDA1, FGL1, SDF4, ZNF583, LUC7L2, B3GNT4, YIPF4, ZNF525, PRAF2, PMPCA, RAB12, SLC13A3, TRMT6, SCARB1, GOLGA5, NUDT13, BANF1, SMIM14, RPS6KB2, RASSF3, VPS36, CPPED1,
TICAM2, NAV2, RABL2B, PSMG3, RPF2, GLIS3, CYP4V2, CSTF1, ARRB2, CARHSP1, RIPOR3, RMDN1, BTBD19, DIS3L, TGFB1, ATAD3A, CCNB3, SFRP1, ODR4, ABHD16A, PTPA, CSKMT, RBM14, GOLT1B, RBL2,
MICU2, QSOX2, EEF1E1, AP2S1, XYLT2, ZNF500, RAB11FIP2, SLC35G6, CERS5, CNN2, SLC16A10, ITSN1, POLR1A, RCN1, SRGAP1, ZBTB17, LRRC8B, ATP6V1A, RAB8B, PARP1, FBXL20, XRCC5, KCTD9, TSN, EIF3D,
WDR41, BOLA1, NRAS, LDAH, ARRDC2, CEP162, CATSPERE, KDM3A, FNDC3B, YTHDF3, PCNA, ARMH3, YAP1, ATF1, MICALL1, MRPS18B, DNAJC19, DPH7, BBS5, ZNF527, UTP18, CHERP, ZNF774, RPL27A, ALKBH6,
GAB1, TNRC18, TINF2, NPHS1, INVS, RPAP3, RFNG, C6orf52, GCFC2, ZSWIM7, CCAR1, TMEM263, TIMM8B, NUCKS1, CDK5RAP1, RPL9, AURKAIP1, ZZZ3, INO80B, ELAC2, SF3B1, RTEL1-TNFRSF6B, GNPTG, THUMPD1, PFKP,
CFLAR, SLC44A1, AMIGO2, NUDT8, MTHFD1, GLA, USB1, EIF3A, MIGA1, EIF1AD, RAB18, OSGEP, MARCHF6, MAP4K2, KCTD15, CCDC102B, SLC25A3, FOXN3, FAM117A, LIN37, CCDC14, RBM42, DDX59, TRAF4, SAMD13,
WBP1, EP400, POLR3F, NXT1, MAPKBP1, DHRSX, FBXO7, SMARCD1, ATP5MG, GPHRA, MAEA, UBE2L6, ENDOD1, ZNF205, SMU1, CFL1, ATP5F1D, ABITRAM, RILP, COPS6, TOMM7, TMEM59, RGL2, MACROH2A1, MYSM1,
CCM2, ADIPOR2, ARL2, TVP23A, COA3, FIZ1, MCOLN3, LRRIQ1, XRN2, FGF11, MED25, GNB1, SPECC1, TMEM248, COA6, CORO7, MANBA, VPS37B, TECPR2, CXXC1, C1RL, BOD1, RTN4RL1, KDM5C, MAGEA12,
BTG1, LSM1, TNFRSF10B, GINS3, SPEN, PDCD6IP, CMC1, DCAF6, NSMF, POU2F1, PSKH1, RALY, MAFF, FXR1, MTBP, TPRA1, NSUN5, ZNF280D, FGFR1, NFYC, ARHGEF18, RPS28, BRD8, TYW5, PPP6R3,
ETFA, TOR4A, ULK3, OARD1, ATP7A, CCDC167, RELA, RDX, METTL23, HERPUD2, CD80, POC5, TCOF1, RPL30, NPRL2, TOMM22, MRPS33, PLEKHG4, FASTKD2, CCT8, COPB1, SMYD4, SREK1IP1, HSPB6, KLHL9,
ASCC3, ZNF292, SP140L, DCAF7, PRRT1B, COPS7A, NFKB1, AIMP1, SCAMP5, ANO10, MAPDA, CSNK2B, NNMT, DDHD1, ATG14, LONP1, SCAMP1, CFAP96, SUPT3H, CPSF4, SLC39A8, B3GAT3, UBAP2, BRPF1, FARS2,
BRI3BP, CEMP1, SLC25A28, ZFP91-CNTF, TBXAS1, RAP2A, ZNF805, TLCD3A, FUNDC2, KIAA1958, ELL2, URB2, NBEAL1, ETFBKMT, PMEL, TTC1, PANK1, PBK, PRSS27, HRAS, SHQ1, AFF1, HSP90AA1, RPS8, CDC42BPG,
MBD3, CCDC150, CDKN3, FRMD8, BCDIN3D, MKRN3, ZFC3H1, RABEP2, AGFG1, AIP, TIMM17B, DDI2, TMEM43, MACROD1, AGPS, EDC3, CDC23, SLC39A3, CEACAM5, MIGA2, ARPC3, PRKCI, TRIM39, MKKS, PTCH1,
AFG1L, EPC1, C12orf43, GEN1, SHLD3, FBRS, USP42, C21orf91, RPL15, TULP3, FNTB, HNRNPM, ZNF543, TMEM217, UQCR10, PRR12, TFPI2, ARL2-SNX15, ING1, ZC3H12A, MRPS10, SUN2, INHBB, MORN2, FAM43A,
NBN, DMAP1, EXOSC2, GLT8D1, YOD1, BNIP2, HIGD2B, UCHL1, SOST, GPR18, SSH1, TRAF2, CC2D2A, TUBGCP6, ACY1, MRPL1, CLDN23, KLF10, DBNL, STK36, ATP6V0E1, KLRG1, RPL32, CCDC25, SLC25A40,
PROKR1, C9orf43, SMIM19, SACK1H, GCA, HOXA6, GBF1, YWHAG, NPL, INIP, POLR1C, HIPK3, ZNF2, P3H4, USP19, YME1L1, LMX1B, MAN2C1, MEAF6, TICRR, TFIP11, GPI, ACTR6, PDZD8, C2orf81,
MDH1B, ZNF574, CCNDBP1, ZBED1, PGAP3, FAM20B, PEX11B, VEZT, FANCI, SLC25A42, DNAJB6, TBC1D7, KDM1A, SNORC, PDCD7, ERMAP, GOT1, PABPN1, ITPKC, ACIN1, HOMER1, TBX6, CPSF6, TOMM6, AGA,
SNX12, NDUFA8, BAG5, GALT, NDFIP2, GHITM, SLC35A1, ZNF514, UBE2V2, KCNAB2, SCAPER, GIGYF1, TTC14, CENPBD1P, DEGS2, CCDC57, WDR20, CDK20, EEF1AKMT3, RBCK1, SPC25, PPP6R2, UBXN4, TSEN54, MRS2,
ZNF484, NUDT21, TRIP12, MRPL4, ADAT3, HNRNPR, SAMD4A, DNAL4, NSUN4, ALKBH8, ZC3H7A, SIGMAR1, SHPRH, ABHD14A-ACY1, GET4, TFB2M, RAP2B, CCDC28A-AS1, HOXA5, TMX2, CARS2, RPS29, MRPL28, GNE, AMPD3,
FBXO21, CREB1, MED29, POGLUT1, MEX3C, MSL2, NECAB3, CPNE2, AMDHD2, EIF4H, TRAPPC10, PPP4R3B, PAK1, ZNF250, ZNF692, CFAP65, DNAAF19, SDHB, S100A11, DEXI, ZNF81, MRNIP, UVRAG, AGGF1, TRAPPC8,
PPT1, MPND, PNO1, OGDH, RBM3, ZBTB3, CBY1, SFT2D1, DNAJC10, GLUD1, TOE1, BCL2L12, GPX4, FCHSD2, HAUS5, KATNAL1, GMPPA, COQ10A, BCAS3, NOA1, NADK, GIMAP1, FBF1, ZBED8L, ABT1,
ZNF708, SLC25A39, TPM2, KPNA1, SYP, DENR, LRFN4, DNAJB2, KYAT1, LENG8, GATAD1, NSMCE4A, ERO1B, ZCRB1, KICS2, MIER1, HDAC4, UBQLN4, LYNX1, TCEA1, FMNL3, KANSL2, SLC15A4, NLK, PSMA1,
IFT80, MRPS34, DHX15, CNEP1R1, MED1, NDUFA9, SEC23A, PDSS2, LRP6, DDOST, OPA1, TMEM106B, IBA57, CSNK1G3, FAM222B, ADPRM, LIPE, NEDD9, DIAPH3, TNC, NUP42, CYP46A1, AHCTF1, ATG4C, SLC35E1,
CD164, ZHX3, CCR1, ZC3H6, ZBTB35, ZDHHC1, SMC6, NUP62, UQCC3, TBC1D22B, RPL27, CEP20, IDE, FZD5, NAA60, RUFY2, ZBTB25, PRR14, BIRC2, EFL1, PNPLA7, SPATA2, SETD6, MED4, SNX8,
ADGRG7, PTP4A1, ZDHHC24, ZNF674, SEC31A, S100A6, RNF168, RPL8, ALG12, SGSM2, ZNF177, MSL3, MAPK1, USP3, TPK1, UTP4, TEX38, TMCO1, NSD2, CARNMT1, CNBD2, HNRNPL, TFB1M, CGRRF1, EIF4A3,
HMMR, CASS4, HS1BP3, KIF1B, SDR39U1, TTC23, OGT, ABHD13, HECTD2, BCAS2, FRK, NOTCH1, ZSCAN20, COPS9, RHOF, NDUFB2, AZI2, EXOSC8, POMT1, TOP3B, FADS2, MASP2, PDCD6, ZDHHC18, RAD1,
GTF2H3, PLPP7, ZNF283, CHTF8, RBAK-RBAKDN, FHIT, MKRN1, SRGN, CDCA7L, MRPL11, CCDC51, CYTH2, DTL, SBNO2, POP4, AMN1, AAAS, SNX17, CCDC85B, TAP2, LMTK3, USP24, C20orf144, TAOK3, SCFD2,
INTS2, BBC3, AP1S3, ESCO2, SMC4, TRIM21, SAP130, EXOC1, MAT2A, SCAMP4, NME2, PURB, NDUFB10, ZNF443, DDX50, AKAP7, NIPA2, GUK1, SACK1A, URB1, NXPH3, PITPNA, COX6C, TANC1, IDNK,
PRMT3, SFXN3, EFCAB7, ZMPSTE24, SELENOK, ZWILCH, YARS2, PIGN, PRTG, C18orf32, RTEL1, TMEM106C, CSAG1, SIL1, KMT2E, PRCC, MMS22L, ZNF70, ENY2, ERLIN2, SSBP4, SYS1-DBNDD2, MSH5, POM121, UBAC1,
SAP30, ABCB7, ZCWPW2, PPP1R37, DUSP11, TMEM62, POLR1H, ITGB3BP, MED18, TXNDC11, TOP6BL, DCTN2, TIMMDC1, ZFAT, LINS1, PIGB, RNF114, NUP35, STRIP1, CGB7, BCS1L, DAZAP1, GNL1, TREX2, GABPA,
SUGT1, TMEM106A, PCID2, PIM3, ERCC6L, EFHB, CYP20A1, TLCD1, MCCC1, KHK, HTT, TMEM80, SOX7, GTPBP10, ZNF577, CLN3, KCTD10, UBQLN1, CENPF, SYNJ2BP, CALM1, MOBP, CD46, KANSL3, NSMAF,
KRABD4, TMEM203, ADORA2A, LMF1, DUSP15, CDIPT, DEPDC1B, SHPK, ZKSCAN5, MAGEF1, SLC33A1, VMP1, ARL6IP4, ABLIM3, NOXA1, CHKB, DHX32, RING1, COX14, STRBP, MORF4L1, LSM8, HIGD2A, SLC35E3, SMIM30,
PNPLA8, PHF12, MYPOP, E4F1, GRAMD2A, SLC35A3, DFFA, AMIGO3, PPAN, ZNF778, TIMP2, PSMD13, EEF2, CORO1C, LLPH, PDCD2L, MCTS1, EZH1, CEND1, PYGM, NME4, CMPK1, TRNAU1AP, WDR6, ZNF76,
RAB7A, COMMD10, GAA, GPN3, CDK13, NEK10, BCL2L11, MED11, EML2, PMM1, GALC, RTF2, SURF1, CNTNAP2, TMEM138, DEDD2, OST4, NRSN2, FBXL9P, ATP5MJ, RAB11B, EIF1, IFIH1, DNAJC27, PAICS,
PHAX, GLRX3, CCDC13, HAUS2, FUS, MTX2, ATPAF1, HSP90B1, VTI1A, MCM7, CERCAM, MFF, CHAC2, RESP18, COASY, ATXN3, FAM222A, RPL39, TAF13, SLC71A2, FRG1, RCN2, CRYGS, BIN3, DNPH1,
CDKN2D, ABHD5, KDM5A, ANXA1, ZBTB49, MIS18A, KLHDC8B, KLHL42, WDR13, ZC3H11A, HAUS6, UNC50, IFT22, TIGD4, PHF7, ZNF566, CSRNP2, EBNA1BP2, MGST3, NOM1, FGF20, RUFY1, TRIB3, UFSP1, ZNF517,
COPS7B, LANCL1, MIEN1, MLLT10, BIVM, DOP1A, JSRP1, PRMT1, LRRC49, RIOK2, DSN1, C11orf86, GFUS, OCRL, ZNF829, UGGT1, CDK8, PIN1, CASC3, CIAPIN1, TAF12, SLC68A1, LDHB, ASMTL, SPACA6,
TMPRSS9, GATAD2B, KRR1, NDUFS5, CAPZA1, LARS1, BMP5, ELP3, DDX46, LIMD1, MAP3K3, OTULIN, ZNF217, ZNF624, TMEM237, KCNK1, IRAK2, LTBP3, RUNX1, SH3GL1, XKR6, CLN5, SPHK2, STAT2, HOOK3,
ZNF736, SLC9A1, KTN1, IRAK1BP1, TMEM39A, CDCA3, PRPF40B, PEX14, INO80, GGN, ROGDI, POLE2, TRIAP1, COX17, NFKBIB, MAP3K5, ZNF765, NSD3, SUCLG1, SLC25A25, GOLGA8B, DEF8, MRC2, MTIF2, GPR146,
C8G, NUB1, CNIH1, THEM4, TRA2A, LYSMD2, ACAD11, EXOC3L1, PIGP, BRK1, RNF187, CACNG8, PIK3C3, RCHY1, ADSS1, HAUS3, PRND, TTF2, ZSCAN2, GALE, ZNF879, SCAP, PGBD4, CNIH2, DYNC1LI2,
CISH, HM13, UPF1, PROCA1, DDX23, TAF15, MACC1, NICOL1, RAB2A, MTR, NUDT1, ATP5PO, SVOP, TGFBI, PDE8A, ELAC1, ARF6, CLASP1, KPNA2, DNAAF5, SZRD1, FHIP1B, SYMPK, ZNF165, TPT1,
UBXN2B, LAMB2, ZNF670, H1-2, TIFA, SRSF2, MTX3, ACVR2B, C2CD2L, HERC5, MBD2, HNRNPUL2, KDELR1, AUP1, ZNF654, MUS81, MRPL9, HAVCR1, TAFA2, SLC35A5, MAPK3, NFATC3, GPAA1, PPP2R2D, CFAP410,
VPS13B, SAMM50, ITGA7, GARIN5A, TACC3, RPS12, ANAPC11, SLC61A1, LSM7, TCF25, C1orf122, CASP6, EEF2K, CNPY4, UEVLD, NPAT, ADD1, BFSP1, PUS10, NAA25, DPM2, CHURC1, HES4, CCT3, CLCN7,
CALU, SLC4A1AP, DBR1, CABIN1, RPA3, TYK2, LARP1B, FBXO48, MAP3K14, MSL1, MKRN2, SNW1, ATP11A, ABHD17A, CEP120, RFC5, PSMC2, SKA2, NFKBIZ, HUS1, SDHA, FZD1, NAXE, HOXB5, TMPPE,
SPTLC2, STX1A, PEAR1, ASL, API5, NDUFS1, SOD1, FTCD, CRLF3, ATP5MC1, RIOK1, FZD2, GTF3C5, KIF15, FBXO34, ZNF846, ZNF837, LRIG2, MTCH1, SEC23B, PDCL3, P2RX4, ATP11C, CEP41, RPLP2,
NRDE2, FAM193A, RPL12, PABIR2, ST6GALNAC4, OBI1, PPP2R5C, H2BC21, ELL, BRME1, FKBPL, IFI27L1, SIVA1, APOBEC3D, SECISBP2L, ATG16L2, ZMIZ1, ESS2, RNF121, TRIP10, RBIS, CSPP1, KAT6B, SEPTIN2, PTK2B,
SAR1B, C9orf78, TRAP1, BUB1, APMAP, RPF1, PAAF1, MCL1, SLC19A1, RNF2, LRRIQ3, TIMM10B, TMOD2, PRP4K, ARL13B, ST20, TOMM40L, ZNF548, TTC9C, TIGD2, DNAJC18, ZNF141, WRN, INAVA, RNASEK-C17orf49,
MITD1, DDR2, ATP2B1, TARS1, AHSA2P, CIPC, EMD, ZMYM2, ZBTB33, CCNT2, NFE2, SMG9, CYP39A1, METTL2A, C2CD5, ZNF670-ZNF695, PIGX, MDH1, ZNF582, AK3, FSTL3, MAD1L1, VIRMA, MAP2K7, MSH2,
PRKACB, SPATA2L, ETV4, RNPC3, PIGV, SRP9, ESRRA, MPDU1, CHMP2B, LETM1, PDCD5, MRPL21, ZZEF1, LYPLA2, ARTN, PAF1, USP22, PLEKHA3, KRABD2, MNAT1, CCDC6, DGAT2, ZFP36L1, THAP9, NLE1,
ARFGEF2, UTP23, SRSF7, ZNF786, VAMP7, FNDC11, ZNF609, KDSR, TMEM107, HNRNPA3, NDUFB6, ZFAND3, BLCAP, ADCK1, RLIM, UBE2W, PTGR3, PPP1R8, DUSP10, FUBP3, LTN1, C2, ZNF773, ASF1A, ATP1B3,
FBXW4, THOC2, MEF2A, MAGOHB, STX8, MRPL15, RELCH, FURIN, KBTBD12, XTBD1, GCLC, FRYL, CAPNS1, TUBB4B, CDS2, TRIM24, ZFAND5, ING2, GIMAP1-GIMAP5, ZNF224, TRAPPC6B, MRPS21, H4C1, POMT2, ZDHHC7,
POLE3, PNKD, INPP5D, MTAP, JMJD6, TMEM245, TOPORS, PIK3R2, SEZ6L2, TGIF2-RAB5IF, VWA7, AASDH, POLD3, ZNF575, NRDC, TTLL4, DGKA, MTSS2, WDR87, ICMT, SFT2D3, PAN3, ZKSCAN4, SPRYD3, DNAJA1,
TRMO, FCSK, DMWD, PIBF1, KMT5C, COMTD1, TAB2, TMEM253, DPP3, CHMP6, ZNF432, TIPIN, RCOR1, NUDT3, WDR12, H1-0, EIF4G2, MIB2, LRRC56, DSE, TP53I13, TMSB10, NFYA, ZNF496, ANKRD13C-DT,
GFY, B9D1, ZMYND8, IFT74, ATP6V0D1, TFG, COX7A2, ZFTRAF1, SNX19, PARS2, SUPT6H, IKZF4, TMEM132A, LIF, C1orf159, LIMS1, PET117, CDK12, SENP3-EIF4A1, CHMP7, ZNF608, SEC61G, MZT2A, REXO2, NSRP1,
EMC8, SAP18, TACO1, SLC3A2, SAP30BP, PKIG, PRSS48, TMEM161B, TTC33, CCDC12, MAPK9, MPHOSPH8, KAT14, NR6A1, ZNF544, TUBA1A, HIF1A, ITGBL1, POLI, SNAP23, TBC1D9B, XRCC4, CSK, COX20, PYCR3,
SAV1, KRTAP5-5, PPP1R15B, CAMKMT, CACYBP, XRCC6, SEC13, NCAPD2, PCMTD1, HDGFL2, FRS3, UBE2Q2, WDR35, PRPF3, C16orf86, CALCOCO2, NDUFS8, PLA2G6, NDUFA11, TIMM23B, SEL1L, RPL5, CCDC40, ERGIC2, RIBC1,
ZNF436, DGKZ, BMS1, AP3B1, C1GALT1C1, ZNF417, SIRT2, ARMC9, MAP1S, POLB, NDC1, IFT46, NGDN, STARD7, SHF, LBH, SNAP29, MBOAT7, P2RX5, PXK, PUM3, ALDH1A1, CHSY1, SLC38A12, POFUT1,
NEK9, AHCYL2, NCEH1, ZFYVE19, INF2, SARS2, SNX29, ZNF576, PPP1R9B, PCSK7, FOXK1, LSM5, FAM24B, NOB1, TKFC, PCSK4, STX5, KIF11, BANP, COA8, TEPSIN, SP110, NAPA, SMIM15, HARS2,
ZFP41, CPOX, SSH2, MEOX1, ZNF687, MPV17, MADCAM1, IFITM1, BAIAP2L1, INTS6L, ANKRD29, ZNF718, NOS3, ZNF461, ALG10, LOXL2, ABLIM2, SNX14, CSTPP1, SLC39A6, GYS1, METTL6, ZNF304, WNK1, RNF40,
RPS17, TTC9, RBM8A, PGGT1B, NPRL3, RCC1, ZC3H11D, GLYCTK, EFNA3, DOHH, JRKL, RNF151, RAB3GAP2, ZNF653, FRMD6, AGPAT4, APOL2, ID3, BUB3, ERI1, RBM12, IKBKB, GLRX2, MYL12B, BAX,
TMED6, NUMBL, CDC14A, BRD3, JMJD1C, FAM32A, ZNF334, PPM1B, MS4A1, GABPB2, ZNF749, DNAJB12, ATPAF2, FBXL18, VWA8, PEX5, TAF1B, BRSK1, RRAGA, GUCD1, ERCC4, CNOT9, COX7B, IARS1, CLOCK,
ABI2, LIN52, HNF1A, CENPS-CORT, CRB2, METTL4, NECAP1, SLC10A7, UBTF, JADE2, MET, MRPS23, ZFR, SNUPN, MED26, PSMD4, KLC2, SMG8, RAB8A, SLC67A2, PPP1R16A, PPP2R1A, ANKFY1, CENPA, TRMT61B,
EZR, ZNF569, CAMSAP1, ZNF607, SLC25A44, SOAT1, PIAS4, NOP58, QDPR, DDB2, BAP1, IRF2BP1, PPM1L, TAPT1, CCDC127, NAF1, HMGCL, CCDC90B, CTNS, WDR31, SLF1, NPDC1, MYO9B, HERC3, TOMM40,
DYNC2LI1, EVI5L, SYT12, AKAP8, STEEP1, POLR2H, FAM234B, CFAP99, TSC1, ZNF285, RPS10, TDP1, ZNF266, GTF2E1, LIN7C, SYCE2, IFT70B, TRIM46, ARSK, ANAPC1, EIF3M, SLIRP-OT1, EHD3, MTMR10, COMT,
GALNT13, CATSPERD, PHC2, COG4, KLHL17, PLCB4, ATG16L1, FPGT, SLC29A1, ADIPOR1, TOR3A, MED15, NOC4L, PABPC4, USE1, CTNND1, PRDX6, RNF167, NUP205, ZNF570, TMEM45A, PRMT5, EPDR1, ATP5ME, RPIA,
VMA22, PDCD2, FLNA, NXNL2, PNRC2, TCF12, TBC1D23, B4GAT1, NUDT2, TSPAN15, SFT2D2, POMP, MND1, TXNRD1, MED27, ZNF202, LAMA5, NEK2, LARGE2, HSP90AB1, CCT6A, SPICE1, BLOC1S6, MLH1, ZNF672,
SDHC, PPIL4, ADNP, TMEM232, PDS5A, IP6K1, GTF3C2, GCNT3, BET1L, ZNRF1, GOLGA4, SPTLC1, SNRNP48, GOLGA8A, GEMIN6, SASS6, IQGAP2, KIF2C, LRRC40, FKBP3, RASA2, HNRNPA2B1, CLU, UGGT2, PNMA8A,
ZER1, C5orf24, SGMS2, DHX37, COX6B1, FH, MINDY4, SYNJ1, CHMP4B, GPSM2, ANXA2R, USP39, TMEM260, OXSM, F8, RBM5, AK2, ARIH2, CHAF1A, PTPN18, DAPK3, AKAP13, ADCK5, ZNF562, NPFF,
CDCA7, BHLHE40, TAS1R1, TMA16, ZNF37A, AP3S2, HSBP1L1, KCTD18, AP3B2, STIMATE, KCTD5, MPI, RPL29, ACTA2, ADRM1, NRIP1, ITK, TUBGCP2, DIS3L2, FASTKD1, BRIX1, CHMP2A, GRAMD1A, EIF4E2, ZNF12,
H2BC17, PSIP1, ANKRD39, SCLY, QRICH1, MYL5, MIF4GD, TPMT, TPRKB, MGRN1, DDX6, TMEM141, CHP1, BKGD, LARS2, LNPEP, EP300, HDGFL3, UBOX5, KRIT1, ETFRF1, ARL8B, DDX27, GTF2B, PHKG2,
PITPNC1, C11orf52, TMEM94, PLK4, VSTM2L, SYT7, CCDC77, FTO, SDHAF2, MAN1B1, CEP78, OS9, LOC441493, MAPK8IP3, ANKRD17, BBS10, TMEM128, TPGS2, CSNK1G1, PER2, TCHP, PSMD5, CACTIN, GLYR1, KLHDC2,
PGBD2, PTDSS2, MYBL1, ILK, HPS1, SLC25A37, SPA17, KNSTRN, DSTYK, TMEM18, TAOK2, SFXN2, ZNF546, BECN1, FAM120B, PSMD12, DYRK4, FOXA2, CACNG6, C10orf143, MTCL2, STX6, PLEKHH3, CDKN2C, UBA6,
TMEM238, AKT2, MEST, KIF26A, TIAL1, ALG6, TCP11L1, SGK3, SHOC2, CTBP2, PCGF3, MARS2, BNIP1, GRPEL1, NLN, PKN2, LMBR1, FGF9, STKLD1, PRKAB1, ZNF746, POFUT2, MTPAP, ZNF319, VPS9D1,
PLXNA3, EPS8L1, HARBI1, GOLGA7, BPGM, NUP54, MCM8, RAB10, MRPL17, MTMR14, ALOX12B, SLC35D1, TMC4, ESPL1, SLC5A6, REPIN1, TRIM3, MLEC, ZSCAN29, PTPN23, IRGQ, TPCN1, HEATR5B, TTLL7, ADGRE3,
ZBTB9, ZNF511, MOB1A, SND1, TMEM127, PXT1, NAT9, MRPL40, FOXJ3, LRRC24, KCTD20, RANGRF, SEPTIN1, NANP, TST, TUSC2, RAB43, AHCYL1, CLCC1, KAT6A, SPAG7, ZNF333, TRNT1, LIMA1, ALKBH5,
ATP5PF, CIC, NUP188, DDX41, ZBTB5, NPC1, CEP83, TTL, RNF123, PCNX3, SRC, ATXN7L3, DIP2B, COX11, PNMA1, PPIF, FASTK, C9orf40, GPAM, ORC2, RPS24, IGSF8, FAHD2A, C14orf119, INKA2,
PEX19, SUCLA2, BRD3OS, RAB21, ACP2, FAM187A, RNF24, ZNF550, UCP2, ACTR2, ARID1B, CNP, GTPBP8, TBX18, PCGF2, NBR1, BTF3L4, RPS21, TRAIP, MAPRE2, PIN4, NIBAN2, DNTTIP2, PDE6D, CXCL2,
TRAV26-2, FAAP100, KIAA1328, LRRC58, CISD3, DDX60, RAB19, ANKRD13C, C17orf58, FDXACB1, PPP2R3C, IQCE, GPR107, ING4, ZBTB10, ELOF1, SEPTIN6, RARS1, EXOSC5, ZMYM6, TRMT10A, TAGLN2, CHID1, OMA1, ABCA3,
CCNL2, ZFPM2, PSMA3, PPP6C, TCTN3, PPP2CB, HOXD8, RPS19BP1, PCED1B, DESI1, COG8, RMND5B, FBXO33, EIF1B, ALG8, BLTP1, PLEKHA8, SLC25A35, RNF5, ZNF300, UFC1, ZNF71, CDC123, PIGO, ZCCHC10,
C8orf76, SGF29, DCUN1D4, STOX1, TMEM65, POLD4, ABHD18, PRDX3, C1orf216, FBXO38, AP3S1, LYSMD1, BORA, DOLK, ABHD1, TP53, NFAT5, HOXB4, SPG11, CCDC24, RFK, TMEM147, FAM149B1, DHFR, ZNF229,
CRAT, TRIM27, AMACR, RHBDD1, MANF, SNED1, SLAIN2, AARSD1, PIK3CA, DOLPP1, FBXO28, ELP2, GUF1, UBXN11, AKAP17A, RASSF4, ADGRG1, MALL, PSMD8, USP31, TROAP, H1-4, DYNLL2, GATD1, PFKM,
ALG11, IMPACT, CD74, CSNK2A2, NEDD8, ATXN2, UBE3A, CIART, ATG2A, NR4A1, COX18, ARPC1A, ZBTB45, MKS1, ITGB1BP1, POLR2J3, UBXN8, MAP2K1, PNPO, ZNF25, RNF13, NDUFB9, TOGARAM1, SLC25A32, SPOCK1,
ZNF671, DHX9, ATP5MC3, ATG3, PSMD14, GRSF1, FER, DNAJC25-GNG10, PIGU, AKAP3, TJP3, ZNF540, IFT25, PSTK, FBXO5, VPS41, PIP4K2C, RGS20, CCT4, NAA15, USP28, CAPN2, AATF, LYRM7, TVP23B,
MAP4, ACHE, CCDC22, UBAP1, MON2, DRAM1, MGA, THOP1, USF2, C5orf34, UPRT, LYSET, UVSSA, RHCG, CDC37L1, FCHO2, POLE4, IFRD2, TM7SF3, NOLC1, SULT2B1, RPS4Y1, SECISBP2, ATAD3B, GPM6A,
SLC1A4, FXYD5, PPAT, JARID2, AAMDC, TBL1X, MRM1, PRDM1, TIGD6, TRIM52, SAYSD1, RPS15A, FOXRED2, TMEM198, ZNF106, PTBP1, PHB1, OSBPL2, INTS14, CYLD, CFAP69, RPL18, HSPA13, TPRG1L, SOS2,
CCNL1, EIF3K, BCL3, RIF1, SIN3A, CSDE1, GDF5, GLB1L, ZNF445, C19orf73, GTF2H5, VCPKMT, OAS3, GINM1, CDK17, SLFN5, CNOT4, CDC42EP4, UBE2Q1, CFAP91, ACTMAP, PSMB10, CUTC, YES1, SSR3,
ULK1, MARCHF2, WRNIP1, ERGIC1, TRIM32, ZSWIM4, PRRC2B, TMEM186, DPY19L1, NME1, SNX13, SLC27A5, NDUFS4, EFCAB14, HSPA6, STIMATE-MUSTN1, SFTA2, TXNIP, MBTD1, DERA, PNPT1, ZNF225, RHBDD3, FBXO36, VTA1,
RMI2, ZNF280B, NES, PTPN6, DNAAF10, IL12B, MDM2, RCE1, KCNN4, CNOT11, ZNF256, YIF1A, PRDX2, MRPL46, SMARCC2, FBXO9, GCAT, KLK2, POLR2F, CLPB, GHDC, NR5A1, ARMCX5, SNRPE, ZNF835,
VPS39, PTCD3, UQCRC2, CEP131, RALGAPA1, MSANTD4, MCRIP2, CASZ1, NDUFS6, SMPD4, LSM6, TUT7, RPA2, PLAC8, NDUFC1, ARHGEF17, POC1A, RAB28, NARS1, KIF13B, TMEM184C, TNRC6B, THTPA, ACTR8, FLRT3,
CS, SV2B, GNA13, SMARCA4, BATF2, RPL17-C18orf32, GGH, TNF, RESF1, SNX1, HNRNPA1, ELF3, N4BP1, SGTA, PLS1, CMAS, IFT140, ZFPM1, RHCE, DNAJC16, SLC35E2A, CEP89, PCBP4, RTN4IP1, FERRY3,
ZBTB37, WDCP, XRCC3, BZW1, REC8, DENND2B, AGAP1, RNFT2, MRPS18C, CUTA, RELB, TANGO2, TUBGCP5, ZNF594, PHF6, AFG3L2, PIK3C2A, NACC1, MRPL30, FASTKD5, PRPF19, PPP1R7, HAP1, CDC25B, MYL11,
MAMSTR, S100A10, PRELID1, GALK2, HSD17B6, PLCD3, RPS16, SAMD10, ABCF3, FIP1L1, NAIF1, KMT5A, TCF7L1, ISLR2, TMEM120A, TUBG2, SH3RF3, SEC62, SMC2, REXO4, RBBP5, WDR5, ACTR3, HMGN4, H2AJ,
KIFBP, TLCD3B, DUSP18, NSL1, H3C1, CD82, TBX3, PHF13, PDIA5, REV3L, BCCIP, NEURL3, PRDX1, CEP170, ROMO1, FBXL13, DDX19B, FZD7, CAVIN2, DRAM2, NUP214, STRAP, NEUROG2, CCNYL1, TNNC2,
TRAJ57, MRPS15, TPP1, ADAMTS10, ARHGAP9, MICAL3, DNAJC13, NUSAP1, ITGAV, ZNF276, SVIL, GAL3ST1, OSCAR, ZNF709, DDA1, RFFL, HDGF, DRC10, PLAU, TRMT10C, POLR2M, IPO7, SIRT1, PPP1R3C, C11orf68,
CFAP418, NIPAL3, PIGF, VPS25, WDR18, COL7A1, RILPL2, ERMN, PPP1R15A, SUPT7L, DNAJB13, GDAP2, SRRD, WDR7, CHMP1A, HADHB, PDHX, ARV1, DOCK10, NUDCD2, SLC26A2, NDUFA10, DNAL1, MAD2L1BP, GATM,
NCLN, AKAP10, SRGAP3, SLC25A11, PTRH2, PEX6, CAPS2, VPS52, ATXN7L3B, ADK, MAML3, EZH2, RFC2, CHLSN, SLC4A11, PSMD1, ZNF212, APLP1, EXOSC10, ZSCAN9, YWHAH, FNTA, TMEM214, DNLZ, PACRGL,
B9D2, LARP1, CAMTA2, IQCC, PLXNB1, RABL2A, TBC1D13, PHF3, NAPEPLD, TRAPPC5, EXOC2, MTERF4, RAF1, DENND1A, APOOL, ADPGK, TIMM13, ZNF112, FBXW11, LRSAM1, MRPL38, LRPAP1, MOSMO, TMED1, SIX5,
NKIRAS2, ATAD2B, LAMTOR5, ZNF234, MARK2, TNRC6C, KIAA2013, MRPS11, RSF1, HNRNPC, SACK1E, LCMT1, DDX28, NEURL2, HAUS8, RNF113A, MISP3, SMURF2, AREL1, SLC66A3, TCIRG1, IPO8, ZNF823, PDZD11, SLC9D1,
TRIM28, SLC25A10, PDE4D, PARN, YIPF7, MYL6, HSDL2, DFFB, LYSMD3, NR1H3, YWHAE, TBCK, PDCL, NF2, GNAT2, SPOP, RAB35, TMCO6, FIBP, FNBP4, SPPL2B, XPR1, CRELD2, DOCK7, CLPTM1,
DENND4B, GPX1, ABCA7, MYO7B, MMRN2, DHX40, COX8A, HDAC2, MIDN, SIRT4, CDIN1, TIMM17A, NMRAL1, SDC1, NOP9, SLC2A4, TM4SF1, CENPP, DTD2, ARL6, FYN, ZNF695, C17orf113, TRAPPC6A, OGFOD1,
TRIO, TERF2IP, RUVBL1, MATCAP1, CEP95, PRKCSH, NBL1, TSR3, WDR27, ATP5F1E, GLRX5, ARK2N, H2AX, UBAP2L, ZNF83, KLC1, DCTN5, RPTOR, MVD, CSNK1A1, CWF19L2, WTAP, UBE2C, PGBD1, SIRT6,
USP32, SNU13, ERRFI1, MTFP1, ENOPH1, SH2D4B, NUTM1, TMEM201, TMEM256-PLSCR3, MUL1, LZTS3, VSIG10L, EPS8, AP3D1, PHLPP1, XRN1, IQGAP3, ANKIB1, DACT3, SCAMP2, MYADM, TMEM231, SNAPC3, TNFRSF10D, DUS1L,
SERGEF, CIAO2A, UHRF2, OAZ3, RIN2, NRF1, TMEM192, GEMIN5, WIZ, DQX1, USF1, DPH1, LRRC45, TARS2, ZNF717, SNRPG, FASTKD3, UFL1, SLC43A2, COQ6, ZNF561, SDSL, NELFE, ZNF782, CCDC92,
CRY1, GLS, RTTN, ELK4, ANPEP, ZFP91, DHX36, PEX3, KNL1, EIF2A, ATAD5, DDX18, TRAPPC13, FAM220A, KIF18A, DECR2, C22orf46P, TRMT61A, SNAPC4, METTL26, DYNC1I2, RASGRP3, BUD13, NMT1, C8orf58,
ZNF490, GTF2A1, KRT18, MBD4, VPS13D, PRICKLE4, PDIA4, FAM133B, LAMP3, RNF44, ABCB6, TP53BP1, PEX2, SCLT1, SMAP1, PHF14, FMNL2, SNRNP70, BAG4, WDR83OS, SEC16A, PSMF1, ADGRV1, PSMA4, C19orf38,
H2AC25, SNRNP25, GTF2H4, GGPS1, PIERCE1, MYO9A, LMTK2, SLC39A13, CARS1, ACAT2, LDB1, HPS4, GLIPR1, NTS, KDM3B, DNAAF8, DMTN, COPS8, PLXNC1, TMEM79, CA12, BTBD1, RACGAP1, PORCN, HADH,
E2F8, ZNF668, ERCC5, DYNLRB2, LPCAT3, C15orf61, EXD3, ABHD15, ACOT8, CUL7, ENPP3, PSMD3, GNG3, KRT10-AS1, CHCHD1, NEK4, ZNF684, DAP3, NUDT12, OXA1L, C1QBP, PPARD, CES2, MRPS27, RGP1,
DHDDS, RICTOR, TSPAN14, DUSP12, PGAM5, ATP5F1C, TEX264, AGO2, TNNI3K, AKIRIN2, NOP10, EPN1, RPL23, SESN1, EXOSC6, AKNAD1, C6orf47, VRK1, HLA-DMB, DTNB, MEGF8, KIF5C, PIH1D1, GPR137, MLLT3,
TXNDC16, DDX25, GPR157, TTC3, IGBP1, TTC4, TYW2, CACNG7, CBX5, KCTD2, ZNF497, AHI1, NAALAD2, ORMDL1, NECTIN2, DNAJC2, FCMR, ACTR3C, SMKR1, CEP128, CRADD, PSMC1, SDF2L1, GALNT11, SLC30A7,
MCM3, ZNF41, CCDC59, LTO1, CCNC, ITGB1, MED6, AURKA, EIF2B1, TOP1, DRC3, RPL34, VPS16, MS4A6A, HPS5, EMC4, AKT1S1, FBXL14, GNA12, RPS27L, STAR, ARMH4, DIPK1B, BBLN, COMMD1
